Organism: Mus musculus
Source: miEAA, miRWalk GO mature

microRNAs (2):
mmu-miR-301b-3p mmu-miR-362-5p

microRNA set: GO0033599 regulation of mammary gland epithelial cell proliferation
